Allergy To Grass Pollen
Homo sapiens, Harmonizome dataset DisGeNET Gene-Disease Associations

Link: https://www.disgenet.org/browser/0/1/0/C0740919
Set type: disease
Association: gene-disease associations curated from genetic association studies
Measurement: genetic association by data aggregation from genome-wide association and other genetic association studies

Genes (14):
AHSG BRD4 CAP1 HACD1 HLA-DQB1 LNPEP NR1I2 SARDH SERPINB3 SERPINB4 SERPINB6 SLC26A5 SORBS1 SRL
